# Polysplenia

Organism: Homo sapiens
Source: DisGeNET, all sources
Class: Congenital Abnormality

Score 0.1 to 0.3 (13):
MEGF8, GPC4, GDF1, GPC3, MYCN, ZIC3, NPHP3, CDON, RAB23, RFWD3, CFC1, WDR35, MMP21

Score below 0.1, mostly text-mined (2):
RN7SL263P NR5A1

UMLS: C1856659
